Compound: PYRIDOXINE
Species: Homo sapiens
Database: Probes & Drugs

Targets (6):
- ALDH1A1 (aldehyde dehydrogenase 1 family member A1): biochemical pActivity 4.84
- DDC (dopa decarboxylase): cofactor
- HPGD (15-hydroxyprostaglandin dehydrogenase): biochemical pActivity 4.85
- HSD17B10 (hydroxysteroid 17-beta dehydrogenase 10): biochemical pActivity 4.8
- KDM4E (lysine demethylase 4E): biochemical pActivity 4.9
- SLC6A1 (solute carrier family 6 member 1): modulator
